# dethiobiotin import across plasma membrane

Organism: Candida albicans SC5314
Source: Gene Ontology annotations
Aspect: biological process
Evidence codes: IEA electronic annotation

The directed movement of dethiobiotin from outside of a cell, across the plasma membrane and into the cytosol.

Genes annotated directly (1):
- VHT1: acts upstream of or within, IEA

Identifier: GO:1905136
Synonyms: dethiobiotin import into cell
Parent terms: is a monocarboxylic acid transport; is a nitrogen compound transport; is a import across plasma membrane; is a carboxylic acid transmembrane transport
